# Dmel\CG7556 (uncharacterized protein)

Organism: Drosophila melanogaster
Source: TFLink, small- and large-scale evidence

Targets (53):
- Gcn5 (Gcn5 acetyltransferase)
- CG9216
- CG13605 (uncharacterized protein)
- CG13390 (uncharacterized protein)
- fray (frayed)
- ver (verrocchio)
- isoQC (iso Glutaminyl cyclase)
- eIF2Bbeta (eukaryotic translation initiation factor 2B subunit beta)
- CG42353 (uncharacterized protein)
- RpS27 (Ribosomal protein S27)
- senju (senju)
- PHDP (Putative homeodomain protein)
- RpL28 (Ribosomal protein L28)
- RpS4 (Ribosomal protein S4)
- RpL30 (Ribosomal protein L30)
- Alg3 (ALG3, alpha-1,3- mannosyltransferase)
- CG6565 (uncharacterized protein)
- sick (sickie)
- CG32767 (uncharacterized protein)
- CG1142 (uncharacterized protein)
- CG13390-RA
- Root (Rootletin)
- NaCP60E (Na channel protein 60E)
- CG1792 (uncharacterized protein)
- CG42354 (uncharacterized protein)
- jp (junctophilin)
- ORF1
- Hsp83 (Heat shock protein 83)
- Lk6 (Lk6 kinase)
- eIF1 (eukaryotic translation initiation factor 1)
- CG17294 (uncharacterized protein)
- CG32767-RB
- mRpL23 (mitochondrial ribosomal protein L23)
- moody (moody)
- CG7737 (uncharacterized protein)
- Ugalt (UDP-galactose transporter)
- CG5335 (uncharacterized protein)
- CHMP2B (Charged multivesicular body protein 2b)
- RpL41 (Ribosomal protein L41)
- CG14965 (uncharacterized protein)
- Pal2 (Peptidyl-alpha-hydroxyglycine-alpha-amidating lyase 2)
- su(r) (suppressor of rudimentary)
- Bdp1 (B double prime 1)
- nej (nejire)
- l(2)not2
- RpL22 (Ribosomal protein L22)
- RpL7 (Ribosomal protein L7)
- Ripalpha (RPA-interacting protein alpha)
- Tcs5 (Threonyl-carbamoyl synthesis 5)
- Fkbp14 (FK506-binding protein 14)
- Nup37 (Nucleoporin 37kD)
- Msp300 (Muscle-specific protein 300 kDa)
- HmgZ (HMG protein Z)
